therapeutics
Homo sapiens, Harmonizome dataset GeneRIF Biological Term Annotations

Set type: biological term
Association: gene-biological term associations from literature-supported statements describing functions of genes
Measurement: association by literature curation

Genes (120):
ERBB2, HSPB6, ITGA2, BCL2L1, EHF, GPNMB, VEGFA, NFKB1, EGFR, TNFSF10, TIMP1, TWIST1, HSF1, MTF1, TNFRSF12A, CXCL12, PRNP, AR, ITGB7, HSP90AA1, CEACAM6, LOXL2, NME1, CYLD, UBE2Q2,
TSG101, TSC22D3, MIR124-1, HTT, NGFR, MC4R, GRB7, ATG12, RAP1GDS1, APP, HMOX1, ZBTB33, BRCA2, MYC, FOXO3, CXCR4, NCAM1, LRRK2, YBX1, DMPK, FASN, SP1, CNR2, IL17A, HIF1A,
MET, GPER1, FDPS, CD4, CCND1, MMP1, CCR5, FFAR4, ITGB1, CBFB, HGF, BRAF, CASP8, CNR1, ERBIN, SIRT1, SREBF1, CACNA1G, ANXA2, MIR99A, STAT3, FGFR3, ALK, EIF2AK2, PRMT7,
POLK, MYH11, MIR133A1, FGFR2, PLAUR, EPHB4, KDR, ASAP1, L1CAM, BRCA1, CTTN, NGF, F2R, PRKCE, DCAF1, EIF4E, CXCR2, ITGA5, ESR2, CD109, CHUK, IGF1R, CTNND1, CXCL8, EFNB2,
XRCC6, THRAP3, ALCAM, CA9, HMGB1, BCL2, ESR1, PTGS2, MTOR, IL1B, PAH, IGF1, CASP2, LATS2, AKT1, BSG, HTR1A, SOST, PIK3CA, MIR21
